GO term: negative regulation of calcineurin-NFAT signaling cascade
Species: Danio rerio
Database: Gene Ontology annotations
Description: Any process that stops, prevents, or reduces the frequency, rate or extent of the calcineurin-NFAT signaling cascade.
Identifier: GO:0070885
Synonyms: down regulation of calcineurin-NFAT signaling cascade; down-regulation of calcineurin-NFAT signaling cascade; downregulation of calcineurin-NFAT signaling cascade; negative regulation of calcineurin-NFAT signalling cascade
Parent terms: is a regulation of calcineurin-NFAT signaling cascade; is a negative regulation of calcineurin-mediated signaling
Regulates: negatively regulates calcineurin-NFAT signaling cascade
Aspect: biological process
Evidence codes: IBA biological aspect of ancestor

Genes annotated directly (1):
- fhl2b (four and a half LIM domains 2b): involved in, IBA
